Actin filament bundle of actin-based cell projection
Homo sapiens, Enrichr library Jensen COMPARTMENTS

Set type: proteins located in a subcellular compartment
Resource: http://compartments.jensenlab.org/

Genes (10):
- CALM1 (calmodulin 1)
- CDHR2 (cadherin related family member 2)
- CALM2 (calmodulin 2)
- MYO1A (myosin IA)
- ARPC1A (actin related protein 2/3 complex subunit 1A)
- FSCN1 (fascin actin-bundling protein 1)
- CALM3 (calmodulin 3)
- PLS1 (plastin 1)
- ESPN (espin)
- EPB41 (erythrocyte membrane protein band 4.1)
